regulation of branching involved in salivary gland morphogenesis (GO:0060693)
Homo sapiens, miEAA, GO Annotations indirect mature

microRNAs (27):
hsa-miR-106b-5p hsa-miR-1248 hsa-miR-142-3p hsa-miR-148b-3p hsa-miR-17-5p hsa-miR-19a-3p hsa-miR-19b-3p hsa-miR-20a-5p hsa-miR-20b-5p hsa-miR-21-5p hsa-miR-218-5p hsa-miR-25-3p hsa-miR-302b-5p hsa-miR-302d-5p hsa-miR-30a-5p hsa-miR-30b-5p hsa-miR-30c-5p hsa-miR-30d-5p hsa-miR-30e-5p hsa-miR-3658 hsa-miR-374a-5p hsa-miR-4659a-5p hsa-miR-4659b-5p hsa-miR-519d-3p hsa-miR-887-3p
hsa-miR-92a-3p hsa-miR-93-5p
